obesity
Homo sapiens, Harmonizome dataset GWASdb SNP-Phenotype Associations

An eating-related disorder in which excess body fat has accumulated to such an extent that health may be negatively affected. It is commonly defined as a body mass index (weight divided by height squared) of 30 kg/m2 or higher.. A status with BODY WEIGHT that is grossly above the acceptable or desirable weight, usually due to accumulation of excess FATS in the body. The standards may vary with age, sex, genetic or cultural background. In the BODY MASS INDEX, a BMI greater than 30.0 kg/m2 is considered obese, and a BMI greater than 40.0 kg/m2 is considered morbidly obese (MORBID OBESITY). (Experimental Factor Ontology, EFO_0001073)

Link: http://jjwanglab.org/gwasdb/gwasdb2/gwasdb2/go_trait/HP:0001513
Set type: phenotype
Association: gene-phenotype associations by manual GWAS curation
Measurement: genetic association by data aggregation from genome-wide association and other genetic association studies

Genes (1420):
BCHE, FTO, ABO, NUP93, CETP, APOC1, F7, RSPO3, LDLR, TBX15, BDNF, TFAP2B, ACKR1, LPL, ABI2, LIPC, NRXN3, DNM3, RAPH1, BDNF-AS, ZPR1, ADAMTS9-AS2, APOA5, BUD13, CELSR2,
GCKR, RNPEP, GIPR, CYP20A1, SH2B1, MAP2K5, NBEAL1, POC5, CARF, GNAT2, TRIM66, NECTIN2, ICA1L, ZNRF3, CADM2, WDR12, SUGP1, VWF, LINGO2, ABCB11, KCNMA1, PRKCH, NISCH, IZUMO1, CD36,
G6PC2, BBX, GPN1, HNF1A, CPEB4, SPATA31H1, PACS1, LEPR, ETV5, HOXB5, RMST, ZNF512, TNNI3K, FAIM2, RABEP2, FGF21, PAX5, HS6ST3, LHX2, RPTOR, WHRN, LIN28B, CDH18, RREB1, TSEN34,
MATK, ZZZ3, SEC16B, SPTSSB, ADCY9, CTSS, NCAM2, MTNR1B, PLCG1, MBOAT7, RASGEF1A, CARD9, ARHGAP11A, COL4A1, TMEM229B, MIR99AHG, PKHD1, GABRB3, NCSTN, CHRNA3, GCH1, ABCA1, MPRIP, GREB1, PCSK2,
CCDC77, KLKB1, ADGRD1, MOXD1, PATJ, CDH4, ZNF446, FCER1A, MTMR9, ANO10, ITGBL1, RABL3, SLC8A1, BABAM2, UGT2B7, HMGA2, NPC1, C8orf34, AGMO, SCNN1A, MDGA2, TBCE, DLGAP1, PDGFRL, CCR3,
TPH2, CWC27, CCND3, GPC5, GPC6, AUTS2, BTNL2, HBBP1, ZBED8, TENM4, UMODL1, SOX6, OPCML, PYROXD2, RSU1, SAMD13, DCC, CAMK2A, TAFA2, FARS2, SGCZ, SEMA5A, ERBB3, LOC100129620, CACNA2D1,
CAMK1D, MVB12B, HPS4, TTC28, LHFPL3, PCDH9, CSMD1, ACMSD, ITPR1, C16orf96, LOC146513, GDAP1, WWOX, RICTOR, SLC29A3, PRM1, SPOCK3, WDPCP, MACROD2, LNPK, LRRN4, SSU72, DSCAM, CLEC16A, MGMT,
FBXL7, MYH11, ANLN, TNR, SV2C, IGSF9B, SHANK2, DYNC1I1, SIPA1L1, NOTCH4, DAPL1, SLC4A1, SLC22A23, C2CD4C, ALPK1, EDIL3, PLEKHS1, KMO, NAP1L1, IFI16, CEP72, PPP1R12B, SPTB, BMP2, NMNAT2,
CCDC33, CHL1, CACNB2, EML6, NINJ1, SERPINA12, ARHGEF3, SEPTIN4, ICA1, PAK6, ITPR3, TUBGCP6, TOX, RFK, PRKAG2, OSMR, PPP2R3C, TSHR, MCM8, DNAJA3, GCNT1, CCDC169, MGAT1, MAST4, SCG3,
SRGAP1, EPB41L4A, SCG5, RIMS4, CLNS1A, NOX5, LARGE1, SLC36A4, MIPEPP3, ANKS1B, ASTN2, ADCY5, FUT2, EPHA6, SRSF10, EXT1, MAML2, TSBP1, CDH12, GLRX5, AP4B1, RBFOX1, MYO3B, MBOAT1, CSAD,
MAPK15, MAEA, ZC3H4, MXD3, ALLC, SHISA6, PVALB, RYR2, TENM2, TMC2, MYO10, TMEM82, RTN4R, DCTD, PLEKHG1, FSIP1, SPAG16, PKNOX2, SNRPN, NRF1, FGGY, TMEM178A, DENND3, ARPC2, IL1RN,
AATF, PKD2L1, NTM, PDE4D, BTBD8, TMEM132D, SLC39A11, WARS2, PDE8A, EXOC4, STAB1, MAGI3, FAM177A1, ZNF664, CCR2, TRIM63, SYT1, SAMD4A, EEPD1, DMRT1, DOCK8, TRAPPC9, NUP153, SORCS2, CCDC27,
PLGRKT, RPS6KB1, PKHD1L1, HMOX1, FLJ45872, ADCYAP1, MYO16, BACH2, RHPN2, WDR59, TACC2, NCKAP1L, ARHGEF10L, CRCT1, SLC25A48, PKP2, CYP2E1, NIPSNAP3B, POM121C, COLEC12, LOC284395, KBTBD11, LRFN2, TFPT, DPP10,
ESR1, CRACR2B, S100P, MAGI2, ANO2, PARD3, PTPN22, RSBN1, PHTF1, PEMT, SP140, EXD3, CUBN, PMS2P3, CLDN23, EIF4E3, PARP4, HLA-DQA2, TWF2, LOC100507002, PTPRG, SDK2, PDLIM5, ASIC2, VWDE,
TUBD1, PLXND1, PIGZ, MTOR, HTR7, KIAA1958, CTNND2, NACC1, SORBS1, ADSS2, UBXN11, MYO15A, FBXO47, RARB, UBE3A, OTUD7B, LAYN, EHF, EBF1, ACD, TM9SF2, SMYD3, IL1RAP, LRRFIP1, CFAP299,
TCF4, FBN2, PBX4, SLC28A3, MDFIC, CPT1A, DEUP1, PDZD2, ZBTB46, NIBAN1, XDH, KLHL36, DLC1, ORC3, PPM1H, ASZ1, CBS, ANO3, GTF2B, DPP4, LCT, RGS7, SLC35A1, WDFY4, SCFD2,
HPS1, TFIP11, TCERG1, DARS1, DCLK1, SOS2, MYO3A, STON2, ACOT11, PTPRR, PLOD2, KLHL29, RNFT1, GCK, CREG2, PFKP, NPM2, UNC5C, LHPP, RGS6, CLYBL, RFC5, RAD51B, HDAC7, GABRB1,
ARHGAP24, ACBD7, AK8, ZNF536, CRYBG2, TSC2, DPYSL5, RFTN1, CA8, CRYL1, CEP152, DSTYK, PSD3, SLMAP, PPARGC1B, ABCC9, SRL, FARP1, IFNGR2, HR, ZNF585B, BRAT1, TPTE2P1, PANK4, TMOD1,
PEPD, LMX1B, SMARCAD1, EP400, LDLRAD3, ASAP2, NPAS3, FGF14, TNRC6B, GPR151, MKLN1, SAMD4B, CAMK4, KSR2, NEB, LY86-AS1, PMS1, ABLIM1, LRRC7, FAM209B, RHOT1, CACTIN, KIF6, EVA1A, TRAPPC12,
ANKAR, ECE1, FCSK, HECW1, RADIL, GALNT13, TEX35, HMBOX1, KIF1C, SLIT1, TBL2, LOC150935, CELA1, PKN3, COX15, TGFBRAP1, NDUFA8, ANKRD16, CC2D2A, EDEM3, TREX1, PI16, ELAVL4, KLHL31, COL23A1,
POLD1, PHTF2, PILRB, SP110, CADM1, IL10RA, SLC24A3, ATP12A, ALKBH5, CLIP4, ARGFX, KCNQ3, ZFAT, FRMD3, MOV10L1, LPA, B3GAT2, ILF3, ANKS1A, KCNN3, NIPBL, ADORA3, HDAC9, RNFT2, URGCP-MRPS24,
NAV2, PCF11, PRKG1, BCAS3, TMEM45B, UBTD1, MPP7, FAM110A, NALF1, ENTREP2, TRUB2, ATP8B3, JDP2, BICC1, TPRN, PTPRD, BICD1, SLC25A2, GSG1L, GCN1, GAD2, CUTC, CDH2, DPT, KPNA3,
E2F3, ZFHX3, ENPP2, NRXN1, PHACTR2, IPMK, STIM2, MTUS2, BAIAP2L1, TMED9, FHDC1, NOX4, CTNNA3, TGFA, PALM2AKAP2, MRPS22, TIMP2, DLG2, ETS1, KIRREL1, RASEF, NLRP8, CDKAL1, NCEH1, LEMD2,
TTLL7, DCP1B, GRIA1, SLC30A8, UNC13A, KCNB1, RAB17, NXPH1, SQOR, SLC6A5, ECT2, SLCO3A1, DDX60L, PAK5, HCN4, NAV1, PTPRN2, VSIG10, MYB, ODAD2, GRID2, LOC728323, CMTM8, SHOC1, RORA,
RSBN1L, OTULINL, ILRUN, UVSSA, LDLRAD4, CCDC13, SPECC1, DST, CNTNAP4, TICRR, HPSE2, AFAP1L1, KDM8, SCRN1, FLJ33534, PUM3, OR5T3, ZNF470, GMDS, PIP4K2A, TBXAS1, ADGRV1, LPP, METTL15, GRM8,
LOC100507053, MYO1B, TCFL5, RLN3, KCNIP4, NOS1AP, CCDC69, TRPC4, CNTNAP2, CYB561D1, DHX57, RBBP6, PLEKHG6, PLPPR5, FAM218A, CD46, CUL9, CFAP77, FYB2, BDP1, SEMA3A, SEPTIN11, LMTK1, SERPING1, CEP85,
CREBBP, RARS2, HIGD1A, PNRC2, GABRA4, PRLR, RYR3, NDRG2, MIEF1, CNTN4, ADAMTS2, IPCEF1, RP1L1, TMC1, GNAS, ECHDC1, FMO9P, PAX6, CEP164, KALRN, GALNTL6, PCAT4, WWC1, DDX20, BCL2,
KIF16B, BCDIN3D, PTN, RPS6KA5, ADPGK, DNAH10, PDE6C, GRK5, SYCP1, PLXDC2, FRY, PRKAB2, MYRIP, SEC14L1, AADACL4, POLR1D, CENPM, FLNC, EYA2, ITPRID1, CCSER1, MAN2A1, TNFAIP8, KCNAB1, DAB1,
MAN1A1, DPYD, TSPAN2, STARD13, IL6, CRHR1, AARS1, PLA2R1, ARHGAP42, KANK4, MARCHF1, ASIP, RNF150, UBASH3B, ABCA4, OR7G1, MED27, EBF2, KCNJ6, SLC39A12, USH2A, BRD7, LNX1, PRICKLE2, SLC35B4,
AHCY, SLF2, SLC9A9, COL4A3, SH3BP5, GALNT18, ATRNL1, GRIK4, INIP, PGPEP1L, SYNPO2, BLTP3A, SYT14, NKAIN3, CNTN3, INKA2, CTNNA2, IQSEC1, STXBP6, CDHR3, AFAP1, VKORC1L1, FOXN3, PCDH7, KDM4C,
UBE2J2, PANX1, MCTP1, TRIM29, OLFM1, NAALADL2, AKAP12, CDKL1, EPAS1, IL12A, UBE2G2, FER, USP45, ADGRB3, SARDH, SSTR2, SRPK2, LOC100506944, GPR39, NRG2, TTC23L, TBC1D1, NEBL, ITGB3, PODXL,
PCNX2, CADPS, TLE1, LHFPL6, ERC1, GPM6A, GLIS1, PLEKHA2, LOC339666, SPART, RNF8, TANC1, SFSWAP, PTCHD4, GRID1, FYN, ZFYVE28, EXOG, CHN2, NETO1, GUCY2GP, PHLDB2, KCNJ15, MAML3, ZNF71,
ZNF415, SLC25A26, NPHP3-AS1, NCKAP5L, CACNG2, FANK1, CACNA2D3, MICU3, DHX32, CSMD3, GLIPR1, SV2B, DPY19L2, PLB1, LEMD3, CDK8, IL38, XPNPEP3, MYH15, BCKDHB, DGKH, CBFA2T3, FHIT, PACRG, MMP17,
FGD3, KRT76, THOC5, VAV2, COL19A1, ACER2, SIM1, TAFA4, ALPI, TFDP1, ZBTB16, PITRM1, IMPG1, ITPR2, WFS1, RNF13, AMBP, LMO7, CYRIB, HS2ST1, BMERB1, ST8SIA1, ING3, SDCCAG8, MED20,
PBX1, MATCAP2, TKT, MAPT, SULT2B1, MTSS1, ACOD1, RBM47, CFAP61, ODF1, SULF1, ANKRD44, SEMA6D, PTPRM, MS4A14, ERG, TTLL5, NSUN2, TRPC7, DRC8, LOC339529, GUCY1A2, AGBL1, KIN, CNGA3,
MITF, TNFRSF21, SPARCL1, TXNRD1, MIDN, GFRA1, WLS, SNTB1, SMAD7, RIMS2, ANKRD53, ZDHHC21, ASB4, APOLD1, L2HGDH, NR3C2, MEGF11, PRDM2, DNAH7, KRR1, HAPSTR1, SRI, B4GALT6, FOXO6, GRIA3,
FAM13A, RNF149, LRMDA, LMTK2, GABPB1, KLF12, MCTP2, SLC24A2, KCTD19, PLEKHG4, CDH13, OSBPL3, ABTB3, PAMR1, RPL3L, DHRS12, KIF5B, RPP30, PALLD, AFF3, ACACB, INMT-MINDY4, PCP4, SLC6A6, LOC339622,
ABI3BP, SAMD3, KCTD10, PROC, SYN3, CCDC88C, IFT25, NOL4, PDE11A, KIF13B, NFATC1, CLASP1, GASK1A, FOXP1, LVRN, LINC00466, TBC1D15, LRRC36, CNTN5, KCNJ9, SMARCA2, MED11, ZFHX2, LDB2, PARD3B,
LOC440704, ASCC3, AVEN, CTSD, OR51B5, ZNF521, ITGB8, SACK1H, APBB1IP, LOC100129345, ACOT13, CYFIP1, LMX1A, LOC100128242, SLC7A2, CAMTA1, INTS9, CDKN2D, ELP4, AAMDC, LRRC42, BMAL1, MICOS10, AK5, MYO7B,
NRG3, PLIN3, STON1, FOXP2, SNX10, GET3, TGIF1, ECT2L, SAP30L, KAT14, PDE1C, CDA, AMPH, GRIN2B, LPAR1, ALK, CDH20, IRS2, VAV3, PTPRT, KCTD15, NEO1, THRB, NRG1, DIO1,
HAS3, HAGH, PLEKHG5, NT5DC4, NKAIN2, C5orf46, DNASE2B, GCSAML, SORL1, PNLDC1, TLE4, ALOX12B, MOB3A, KCND3, OPRM1, DGKE, SBF2, DICER1, RBBP5, TMEM108, ARHGAP8, PDYN, LOC100507175, PNPLA1, TAF15,
TM4SF4, C5orf63, SNX25, MYO18B, PYHIN1, PIGN, DTD1, EPB41L2, TBC1D22A, LRBA, ADAMTS15, KRI1, TTLL11, SH3BGR, FAM20A, LOC100505474, ARVCF, ANKRD40CL, COL22A1, JAKMIP1, KDM3A, TMEM181, SPAG9, LOC100289495, CDH5,
JAM3, LRP1B, NUP85, DMAC2L, CDH23, SLC14A2, RFTN2, C10orf105, PDE8B, LYST, ARHGAP22, SLC14A1, MRPS18A, CMKLR2, SIPA1L2, ERBB4, SIRPA, RSPO2, COBL, SLC1A3, SYN2, TRAF3IP2-AS1, CHCHD5, TSPAN18, SLC39A10,
ATP10A, NPTN, SOX5, PAX7, KCNQ5, CXCR6, SUMO3, C11orf24, MEIS2, KCNN2, TMTC1, DIPK1C, SPIDR, LUZP2, LILRB4, KIAA1614, SRGAP3, SIK3, PTPN5, COL13A1, KRT81, EYA4, GNA14, GRM5, WDR86,
ISM1, MAP3K9, FBXO32, RELCH, BTG1, LRRC32, LMBR1, LINC00299, FRRS1L, LINC01630, PROX2, TRMT9B, CELF4, MYOM3, CERT1, DSCAML1, CLDN16, MRAP, SDK1, NGEF, IGSF21, LTBP1, SLC35F4, ZNF100, ELF1,
VGLL4, DGLUCY, ATG7, ANTXR1, STON1-GTF2A1L, CSRNP3, OSBPL10, MYH16, TSN, SEMA3E, PSMD9, RAB28, IPO7, LDLRAD1, CFAP91, ZNF417, BIK, PRICKLE1, PYROXD1, KIF13A, CATSPERB, ZNF610, GRHL2, TCOF1, HSD17B3,
UNC79, GYPC, PRKCB, PDCD6IP, SNX30, TYSND1, SMTNL2, KCNK16, DLGAP4, MMP24, OPALIN, ENPP5, SYNDIG1, STEAP1B, SYBU, PRKN, WRN, MATN2, CATSPERE, COL27A1, KCNB2, TOX3, WDR70, RANBP3, PCSK5,
LOXHD1, LRRN2, HHAT, LINC00290, NOM1, ALDH18A1, THSD7B, TMEM245, SYNPR, STK32C, NEDD9, DTNA, DNAH6, TLR7, WASF1, SUCLG2, CDC40, IRF4, FLJ39080, ABCC4, PDCL3, ANKRD31, GCLC, RASGEF1C, STAM2,
STKLD1, ELF3, LRRTM4, MYT1L, MTHFD1, SPATA18, NDFIP2, COL6A5, CSF1R, KIRREL3, SUGT1P3, HPD, NAALAD2, GRB10, NRP1, MSH6, RNF26, MAL, SAXO2, TRAPPC13, CEP55, TANGO2, CFAP251, KCNH7, PPP1R36,
MTCL1, ZGRF1, ATXN1, MCHR2, CACNB4, PPFIA2, LINC00548, MFRP, PHACTR3, IGF1R, ADCY8, TGFBR1, PPM1L, LOC100505835, ENDOD1, PRKCE, DLGAP2, CA12, NR5A2, TEX14, CASZ1, NEK2, ZNF365, MS4A4A, HIP1,
POGLUT1, RAI14, KCNQ1, DHX38, PIGK, SETD1B, TTF2, ROBO2, IP6K3, ADGRF5, ERMP1, FXR1, DENND1A, DAB2IP, QRICH2, CD22, CLN6, ANO5, SPN, RAMP1, DOCK4, PDGFD, LARP7, TRIM5, HLA-DPB1,
PTPRF, TRPM1, IGFBP1, HOXA-AS3, CMIP, RECQL, KDM4A, BTRC, IQCE, AKR1C3, ADARB2, STAP1, NCOR2, EFR3B, TBC1D14, ARHGEF7, ARID1B, TRAP1, ZNF418, SLC5A9, ATP8A2, LOC100288866, ARHGAP15, LOC643542, HOGA1,
SNX19, SLCO6A1, ZNF664-RFLNA, OCM, CCDC136, IL5RA, SLC46A2, TLN1, CLN8, TXNL4B, PICALM, CTBP2, ZNF385B, DBNDD1, INSR, EXOC2, GTF2E2, SLC2A13, GRM3, ADCY3, SPEF2, PANK1, DNAJC27-AS1, CHCHD3, PGM1,
DNAJC27, TOPAZ1, SPTLC3, SPRING1, VLDLR, ARHGAP10, RAP1GAP, CST5, SMAD3, C16orf46, DKK3, MAP3K21, CCDC73, MSI2, TTLL6, PADI1, NBEA, COTL1, NFIB, CKAP2, CECR2, ARHGAP31, CD9, CCDC14, VWA2,
TRA2A, PALD1, MYO1E, STPG2, SHROOM3, NEURL1, EPHB1, TPM2, F13A1, SH3PXD2A, CENPO, CHRM3, STK31, SCARB2, TNC, LOC100128398, SHC4, EFCAB11, MRPL46, MRPS11, ANKRD55, NLRP5, CD200R1L, DNAH11, RAD52,
RPGRIP1L, APCDD1, TTLL9, CYP39A1, ST6GAL1, KLHL12, OTOF, SLC35F1, VSX2, PLCB2, IL7R, ZNF606, LINC00303, POMC, RERGL, PGGT1B, FRMD4A, RABIF, VCAN, HP, SERPINB8, FSTL5, WNK1, LYPLAL1, EIF4ENIF1,
CA10, POU6F2, PDE1A, TMEM163, NLRC5, ANKRD20A8P, ATXN2L, CCDC112, PDE5A, CLHC1, TUFM, MEP1A, FBXL17, KCNK2, SEMA6C, JPT2, SHISA9, CACNA1E, EPRS1, NFAM1
